Organism: Mus musculus (genes given as human orthologs)
Source: Harmonizome dataset Allen Brain Atlas Adult Mouse Brain Tissue Gene Expression Profiles
Set type: tissue
Association: gene-tissue associations by differential expression of gene across tissues
Measurement: gene expression by in situ hybridization

High expression (674):
KIAA0753 UTS2 RHPN1 COTL1 EPHX2 CLIC4 STPG4 TRIO SLC35F4 LRIT1 MAN1A1 PALMD THBS4 NHS LRRFIP1 VWDE CCND2 GLP1R IL18RAP MATN2 FGFBP1 ARHGAP25 CLEC5A NALCN AGO3
DOCK4 MYO5B VPS51 GRK5 H2AC4 CIB1 GNAI1 SNTG1 ABCA9 ACP7 TMED7 SULF2 DIAPH1 RERG SMURF2 TCF12 CDKL3 CCDC157 OPALIN SRD5A2 COL15A1 GPRASP3 DGKG RRM2 TMEM131L
CSNK1G1 IL40 PTN GABPA GHR FLNA ZMYM2 ADGRB3 EVC2 GALNT16 ECI1 TNFSF15 PDLIM7 MORC1 CHST10 MYO10 ZIC5 TET2 ANO2 BOK FER VLDLR NXN TBK1 BAK1
CXCL6 TBPL1 PTPDC1 B2M COX18 TSKU SEMA5A SLC35F1 DXO MOB3B DLX6 PTCHD1 TWF1 FGF3 FAM3B LPAR1 SOX2 ADH1C TRPC4 MOV10L1 CNNM2 CATSPERG ZDHHC7 REV3L CDH8
GRTP1 NECAB2 SLC1A1 CHST2 PLCE1 CASP2 TPX2 IZUMO1 WHRN SPNS2 PIM3 SERINC5 C1orf115 TPRKB EEIG1 RIPOR2 CSN2 ANKFN1 PIANP SST CCNA2 PPT1 KCNG3 CATSPERD UBE2B
LMNB1 TRHDE AK7 NR1H4 CPNE8 SSUH2 DGKB ING2 NLRP2 SSH1 COL23A1 PTPN11 EGR4 RARRES2 E2F5 EVA1C PRLR MFRP UHRF2 CNIH2 CHD1 KHDRBS1 RIBC2 FUT7 KL
DAPP1 DNALI1 IL17RE ID4 NLRP12 DOCK10 STEAP1 TK1 HUNK SERPINE2 DLG3 TREM2 PCDHGB7 RGS20 ANO1 C8orf58 HSF5 WFDC2 LMLN RNASEL AFP MUSK USF1 GRIA1 FKBP1A
CACNA1E SPATA13 TFE3 SOWAHA ATR RSPO1 RGS2 UBXN10 CD7 SYT14 WFDC9 ANKRD39 STYXL2 CLEC4D GABRG3 LRATD1 ZIC2 ENPP1 ADAM12 PITPNM3 SLC37A1 HSBP1 MC3R PEX7 TPST1
PPM1E PNOC SAXO4 CDH11 TSPAN15 ERGIC2 RAB8B CAP1 COL9A3 SLC15A4 ZNF502 AZI2 OTOS NSUN7 EIF4A1 ATP2B4 SYT6 EFS NDNF DBN1 ZWILCH SP8 SNX7 B3GAT1 CUZD1
EML3 QSOX2 DOK7 ADAM10 LTK STAT5A BPGM EZR UGT1A6 C11orf87 LY9 MESP1 SLC1A2 PHACTR2 ZNF280C ITM2C ARPC5 P2RX1 ALPL CD9 LOC100506944 DCHS1 IAH1 GPR146 POLK
PLTP FZD4 MAP3K1 PDE3A C6orf62 APOLD1 THRSP SLC25A42 CTC1 SMPDL3A ARHGAP10 HNRNPH3 GM2A WASF1 COL6A6 CEBPG MCTP1 CRHR2 CFAP126 HS3ST2 BMP2K TTC21A IMP4 SPG21 NMRAL1
H2BC17 CERS2 PRR32 DUSP13B CXCR4 UGT8 EFNA4 PGF IVNS1ABP DTX3 SLC8A1 DLG2 F5 SLC30A5 CEMIP2 SLC22A17 CDH26 LSM12 ACTR3 HEXA NMRK2 RBFOX2 HEY1 RNPEP CYLD
AQP2 LATS2 TGFB2 MMP14 MDGA2 ATXN1 DOCK7 LTBP1 CACNA2D2 SLC22A2 USP19 ECRG4 DCAF13 P4HA1 RALYL C10orf53 GANAB DRC9 GBP2 NAAA N4BP3 FAM76B CALHM5 RAB31 GPRC5A
FBXO22 PAG1 XDH NCOR2 FREM2 FRMD8 DDR2 ATRX KLK8 RELCH TRPM3 PRKCD AP1M2 NASP RPS19BP1 VAX1 OR13J1 MKRN2OS CHCHD3 PCNA PRKCA RBM45 TP53 MGMT DUOX1
MSH3 C21orf91 RDH5 KICS2 CEP70 COL25A1 CTSS CD300E SLC22A25 AGPAT4 SREBF1 REG4 IL36B METTL1 HLTF SCN3B MORN2 GNB4 FAR1 MLLT3 PNP CHMP1B CCDC154 CACNG8 ZNF595
BFSP2 ACACB FBXW4 TBL1X TMTC2 DECR1 CNTLN OPHN1 GOLGA7 PIDD1 LCA5 KNTC1 CFH ABCA4 KAT6A C20orf96 TBC1D8 NXPH2 STEAP4 CLDN2 GPR155 OXGR1 TMEM107 CACNG5 FHAD1
AMD1 FOLR1 SP2 GPX8 WFS1 GFRA2 ACTG2 PODNL1 PHACTR1 KCNIP2 KDM5B GDF5 STRN MSRB3 NTRK2 CHST3 SLC24A5 COL8A1 GZMA SMPD3 ZSWIM6 CTSC IDO2 PTPN5 MTA2
INPPL1 RNASET2 EPN2 LPAR6 SRSF1 PARP4 PRC1 GULP1 PPARA SLC30A7 ABR SLC13A2 GPRIN3 KPNA2 NEU3 SLC11A1 DLGAP5 SYF2 STAG2 FABP12 TASOR POSTN MBIP CFAP20 CEP170
ACTC1 GPHN SIRPB1 TMEM245 HTR2B NRARP CLEC18B FBXL13 ST6GALNAC2 MAP3K21 MAJIN PPP1R9B LRP4 POR CRYL1 SNX9 HMMR SYNJ2BP LRP6 CRYBB3 ANKRD29 SOX4 SRSF3 TNIK PRKAR2B
HPGD GNAL SMIM5 TTLL8 BRD1 AGR2 RHBDL3 MYO9A GUCY1B1 GALNT6 CAPSL EFCC1 CFAP43 SLC25A38 PHF13 F13A1 NTF3 KIF9 TRAIP UNCX FAM161A TMED9 ACTA2 LGALS3BP CFAP44
CTSA OTUD4 AQP1 ADCY5 TIAM2 CD68 FUBP1 EPHA3 CLDN1 NLGN1 C1D HEXB ITGAM GCNT3 UTP14C NAGPA GALNT13 GPATCH2L CCDC169-SOHLH2 DNAH12 UNC79 SURF6 MPHOSPH10 SLC12A1 NEURL1
SLC43A3 PNRC2 OCA2 DYNLRB2 PLA2G4F RP1L1 MROH7 CENPE XPR1 OPTC GPR88 SIRT7 SLC32A1 TYROBP PRND CA11 ADAP2 RARB POF1B GHDC PBLD DLX2 CSRNP3 EGFL7 VPS4B
HSD11B1 PBXIP1 MOSPD2 SMC4 DGKH UBTF POLE4 ARFIP1 STARD13 CHKA SMC6 KRT18 HOMER2 C1QA PNMA5 TSPAN33 AREL1 LOC646862 DSCAML1 DNAAF3 DALRD3 SLC35F3 CFAP65 ARID3B RCHY1
NOTCH2 MSI1 MALL C16orf90 CLIC1 RAB23 LRRK2 MFGE8 ENC1 MGA TCF3 PPT2 PDE10A CST3 SS18 POLDIP3 CBL NXT1 MAP3K19 DPEP1 MET SYNGAP1 OR8I2 RRM2B SGIP1
HTR1B EGFR IDH2 CNNM1 CENPN DPP10 GLDC TJAP1 SLC25A13 ELOVL7 DDX18 SPESP1 SPAG7 MRPL50 U2SURP ZFP36L2 WDCP NR0B2 SOX11 OPRD1 KRT7 LRRC36 MMP28 LEO1 ACE
PNPLA5 MS4A2 ACAA2 CXCL12 L3HYPDH PTER PRDM16 CD93 RIC8B SRSF9 LRP2 NUP205 ZNF711 C1QTNF3 ZDHHC14 DNAH2 TNFAIP2 FAM117A FBXO48 ANTXR1 EPHA10 RBBP6 DSCC1 CCNYL1 TACR2
SLC50A1 TSN STXBP3 LIMD1 TBC1D14 SHISA6 NUDT16 CXCL14 IL1A SLC16A2 HNRNPAB FNDC9 GSTM1 ZNF462 TCN2 PHF5A TOMM70 DBI TRIM40 CTNS FAM216B MED16 GPR6 ACY3

Low expression (648):
ACAP1, LCN8, RSRC1, MBNL3, MARCHF2, TAS2R39, CLTA, TMEM147, FNDC10, ZNF202, OR51F2, GNAZ, CCDC22, SPZ1, OR4D5, B3GALT4, FAM171A2, ALLC, SLC35E3, UNC119, PEPD, GPR174, RTN2, AP1M1, ZZEF1,
CLRN1, FLT3, PRMT7, CEP250, OGG1, AOAH, CPB1, OR9Q1, SELE, TXNRD3, GFRA4, FASLG, EFCAB11, SPMIP3, SLBP, HAUS8, ANKS6, PARP16, PDZK1, EXPH5, SEC11C, DUS1L, TTBK2, EVPL, TMEM202,
HMOX2, ACRV1, UTS2R, IL2RG, HNF1A, KLRG2, HMGCLL1, PIGW, HDLBP, L2HGDH, SAMD4A, MOS, POU4F3, MRPL51, TBXAS1, GREB1, ITK, GPATCH2, GFI1, NOD2, SPRYD7, NKRF, WASHC4, LRRC75B, STXBP1,
NCK1, SCN1B, PGAP4, MRPS12, KATNIP, SMIM20, GAL3ST4, PGBD1, SLC10A6, NIF3L1, METTL6, MPL, MRGPRX2, EFR3B, HSPB2, SCGB1A1, TXK, SNRNP40, RABGEF1, MECP2, MTF1, MPZ, ZNF274, C1orf116, ADGRG2,
SFMBT2, ACP3, GAS2, LRBA, RBKS, CCL19, ACTBL2, RNASEH2A, UBAC1, SOX21, ARSA, IRF9, ZBP1, MAPK14, SPON2, BFAR, LMAN2, GARIN2, AARS1, DEPDC1B, ATPAF2, DQX1, FGD3, TTC33, ANKRD49,
RIGI, AP4B1, PPM1L, ARL4C, NSL1, FLII, DTNBP1, CIAPIN1, RNF222, ZNF226, VWC2, SLC26A6, PCYT1B, TRIM71, RND1, SCEL, STX1B, EIF2B2, RNF170, EIF5A2, CHCHD6, CYP2S1, NUP43, GPR157, PRR15,
SH3TC1, TFAP2B, LPAR4, DTX2, CPXCR1, CHRNA7, ALKBH6, DEF6, OCM, PCDHB16, UTP11, GPS2, ZNF777, FIMP1, IL17F, CTHRC1, PMS2, BCL7C, ARHGAP24, NDUFB3, GP9, SMG6, TTBK1, PRMT3, DENR,
S1PR2, VPS18, EDF1, IL9R, MAST4, POLRMT, DNAJC16, CAD, ZNF770, AAAS, BCAT2, HOXC13, GFM2, MYO5A, PYCR1, MSH4, RASSF5, CCR7, MOB2, NDUFA5, MRPS18B, C1QL4, GCGR, ZNF275, CFAP119,
FOXJ3, CDKN2D, CCS, WDR41, MARCHF1, SAMM50, NOL3, KCNC4, SLC35H1, TBC1D10B, CLGN, AOC2, PRSS46P, TRMT10B, MANEA, RARA, CSRNP1, SPOPL, YPEL5, WNT1, NXPH4, TSPAN9, ULK1, ANKRD9, C1orf159,
NUP155, GPR68, UBR4, HGSNAT, MRGPRF, LIG1, GLIS2, TMEM145, JADE1, EFHD2, ATP6V1B1, OFD1, CD200R1, GLYCTK, EPB41L5, YWHAH, ADPGK, NAA60, CRLF1, KLHL1, CCKAR, GNG3, CBLN4, BZW2, NAA10,
RAB37, MIEF1, KREMEN2, CPN2, CCNA1, ZNF354C, NCAPH2, MED20, HSPB6, PLSCR5, PCTP, EEA1, RRAGA, GALE, STMN3, TXNL4B, GHSR, MRPL12, ERCC4, NUDT9, CLCN6, CSRP3, PAGR1, ANKIB1, PAX4,
BCL7B, ARRDC2, PSEN2, G6PC2, TKFC, TSGA10IP, DEPDC5, MASTL, PPIP5K2, FANCE, BATF3, ITPRID1, TERF2IP, PTGDR2, HIPK4, NECTIN4, NOX3, SPRYD4, FZD9, MRPL13, LYNX1, LYPLA2, PPP4R1, REEP2, INPP5E,
CRYBB1, WDR59, CCDC136, HOXC11, RBAK, PPP3R2, CCDC127, MYH14, ADCY4, LRRC49, TMEM60, ASIC1, EPM2A, CABLES2, ASAH1, CYSRT1, IFNB1, TAF1B, ENSA, ZNF106, FBXW10, SLC25A22, ADAMTSL4, TEX261, GUCA1B,
PEX5, HYAL2, HIBCH, SLC52A2, SYNDIG1, COQ10A, ROMO1, KANSL3, GGACT, REM1, TNK1, ELF4, HDHD2, M6PR, ANKRD16, UBASH3B, GLRX, FDXR, HAL, APBB1, CCDC70, ESRP2, FGL2, TNFRSF12A, EMC9,
ICAM4, RENBP, TXNDC15, CREG1, TMEM59L, CYTL1, DENND4B, SRP68, PRR14L, TMEM120B, EPO, ABCC10, PEDS1, SPRY1, PCBD2, REEP6, TTC34, KRT34, DIS3L, LPIN3, NR1I3, KRT13, COPS8, DNAJC15, SPRR1A,
ING5, ACSL6, DPF2, CDC34, SLC2A3, MTMR3, LIN28A, KCNC2, CCDC82, FIGN, RMND1, RWDD3, KCTD9, EGLN2, AP1G2, RSPO4, ADSS1, ATP5MC1, CIZ1, KIF12, CMC1, MYPN, GOLGA1, ESPNL, RNF112,
LRWD1, CPLX4, SSTR3, RNF185, TCL1A, SH2D3C, RC3H1, C2orf80, ACBD6, PDK3, KLC2, CBFA2T2, ZNF764, PLCH2, HYCC2, SLC45A3, EIF2B3, CSNK1G2, ANKRD2, TRAF3IP3, EIF6, MREG, PELI3, ANK1, NDRG3,
DSE, INTS9, PDGFA, RFX6, ZNF383, MIF, CXCL16, HAX1, ADGRG3, GJD2, PJA1, TCERG1, CBR1, MAT1A, USP16, CHCHD2, C3orf38, DDT, TMCC3, COX10, GPR34, RBCK1, MTUS2, CASK, KIFC1,
VSIG1, RXFP4, PMM1, SCN4A, WDR18, KASH5, BRICD5, SLC25A46, NEFL, CALCRL, CITED1, MRPL20, TEN1, SPIRE2, TFEC, DNAJC27, NAT1, ALKBH4, ECHS1, LRRC24, USP49, KMT5C, SLC27A5, SCX, C12orf71,
PALM2AKAP2, SIRT5, ALKBH2, GJA5, PARN, TAX1BP1, CAVIN2, FAM241B, SNAP91, CCDC8, UBLCP1, ZCCHC8, KCNRG, GADD45GIP1, DDX59, SIRT3, MAFG, CD5L, GUCY2C, ASGR1, ADAM2, UBE2E1, CD22, ECSIT, PSMD11,
CSK, GAB2, TTC4, SHCBP1L, GDI2, POGLUT1, BCL2L12, STX8, TGFBRAP1, NDUFA10, TRIR, PRR5, C5orf63, RAB27A, KCNC1, FASN, SMC5, TMEM140, ANKRD26, TMEM266, TRDMT1, MRGPRX1, PPP2R2B, RIPPLY2, VAMP1,
RAB9B, PLK1, HESX1, COMMD8, APBA1, ARHGDIG, RPH3AL, SACK1H, FBF1, ADAMTSL2, GPAA1, ATP13A4, DEXI, LDHD, ICE2, COMMD9, SYT13, LKAAEAR1, MYORG, DHRS1, FBXO27, TTN, HPN, ALG2, MAPK8IP2,
C9orf43, CCDC102A, RIMS3, MYO1C, FBXO40, MMP23B, SMAGP, DHRS9, NCOA4, CIAO3, KLC1, CSNK2B, NKAIN1, TRH, MGST2, RAC3, PAH, TRPM6, WARS2, HES3, COQ5, ZNF560, IFTAP, MGAT4A, DUSP29,
IDI1, MAST2, TBATA, ABHD16A, FHL5, CFAP57, FEZ2, TAF1D, DHRS3, PNPT1, KIN, EARS2, PTGFR, GLE1, ZFAND1, TRA2A, GCAT, RRP12, SLC9A7, EXTL2, SNAP47, LIF, LNX1, TMEM229A, LIAS,
CRBN, MSH2, SMAD9, ZBTB48, FSTL3, DDX28, MRPS24, PLSCR3, SASH3, FCGBP, IFNA4, MRPL39, SKAP1, SHPK, AP1G1, ZNHIT2, ABHD3, CCDC85A, COASY, SACM1L, CAMP, PIGT, ZNF654, ZZZ3, BMAL2,
ZCCHC2, GOLT1B, RPL12, SYNC, PEX10, FEZF1, MYRIP, IDE, RALGAPA2, ZFYVE9, INVS, NSUN4, CD164L2, NUMA1, TFB1M, ESS2, FAM168B, TBC1D32, PKD2L1, BEST1, ADARB1, MAP3K9, ACKR3

Gene set: Lateral septal nucleus, caudal (caudodorsal) part
